# photoreceptor outer segment membrane

Organism: Homo sapiens
Source: Harmonizome dataset GO Cellular Component Annotations
Set type: cellular component
Association: gene-cellular component associations from curated gene annotations
Measurement: association by literature curation

The membrane surrounding the outer segment of a vertebrate photoreceptor. (Gene Ontology, GO_0042622)

Genes (13):
- CNGA1 (cyclic nucleotide gated channel subunit alpha 1)
- CNGA3 (cyclic nucleotide gated channel subunit alpha 3)
- DHRS3 (dehydrogenase/reductase 3)
- GNAT1 (G protein subunit alpha transducin 1)
- GNAT2 (G protein subunit alpha transducin 2)
- GNB1 (G protein subunit beta 1)
- NAPEPLD (N-acyl phosphatidylethanolamine phospholipase D)
- OPN1SW (opsin 1, short wave sensitive)
- PHLPP2 (PH domain and leucine rich repeat protein phosphatase 2)
- PROM1 (prominin 1)
- PRPH (peripherin)
- RHO (rhodopsin)
- ROM1 (retinal outer segment membrane protein 1)

Link: http://amigo.geneontology.org/amigo/term/GO:0042622
